alpha-1,4-glucosidase activity
Bos taurus, Gene Ontology annotations

Catalysis of the hydrolysis of terminal, non-reducing alpha-(1->4)-linked alpha-D-glucose residues with release of alpha-D-glucose.

Identifier: GO:0004558
Parent terms: is a alpha-glucosidase activity
Aspect: molecular function
Evidence codes: IBA biological aspect of ancestor; IEA electronic annotation; ISS sequence or structural similarity

Genes annotated directly (3):
- GAA (alpha glucosidase): enables, IEA; ISS; IBA
- MGAM (maltase-glucoamylase): enables, IBA
- SI (sucrase-isomaltase): enables, IBA; IEA
